Disease: achalasia
Species: Homo sapiens
Database: Alliance of Genome Resources disease annotations
Description: An esophageal disease that is characterized by an inability of the esophagus to move food toward the stomach resulting from the lower esophogeal sphincter not fully relaxing during swallowing.
Identifier: DOID:9164
Synonyms: achalasia of cardia; achalasia of esophagus; achalasias; cardiospasm; cardiospasms; esophageal achalasia
Parent terms: is a dyskinesia of esophagus
Child terms with annotated genes: triple-A syndrome (1); neurodevelopmental disorder with achalasia, polyneuropathy, and alacrima (1); Familial Esophageal Achalasia (1)
Evidence codes: IAGP association of genotype and phenotype; IEA electronic annotation

Associated genes (8):
- AAAS (aladin WD repeat nucleoporin): implicated, IAGP PMID:16098009
- BUD13 (BUD13 spliceosome associated protein): implicated, IAGP
- HLA-DQA1 (major histocompatibility complex, class II, DQ alpha 1): implicated, IAGP PMID:11837716
- HLA-DQB1 (major histocompatibility complex, class II, DQ beta 1): implicated, IAGP PMID:11837716; IAGP PMID:30788115; IAGP PMID:30092016
- LMNA (lamin A/C): implicated via orthology, IEA based on Lmna (Mmu)
- NOS1 (nitric oxide synthase 1): implicated via orthology, IEA based on Nos1 (Mmu)
- SPRY2 (sprouty RTK signaling antagonist 2): implicated via orthology, IEA based on Spry2 (Mmu)
- VIPR1 (vasoactive intestinal peptide receptor 1): implicated, IAGP PMID:19309439

Further genes annotated to more specific terms (2):
NDC1, GMPPA
